Organism: Mus musculus
Source: miEAA, GO Annotations indirect mature

microRNAs (1):
mmu-miR-7b-5p

microRNA set: cardiolipin synthase (CMP-forming) (GO:0043337)
